# 16100004-Table3

Organism: Homo sapiens
Source: Harmonizome dataset GeneSigDB Published Gene Signatures
Set type: PubMedID
Association: gene-PubMedID associations by PubMedID of publication reporting gene signature
Measurement: association by data aggregation

Genes (67):
ACTA2, ACTC1, AMIGO2, AMOTL2, ANXA1, ANXA3, CALD1, CAMK2D, CAV1, CCN1, CCN2, CD44, CDH11, CDK6, CEMIP, COL12A1, COL15A1, COL2A1, COL5A2, COL8A1, CTHRC1, CYBRD1, DDR2, DUSP6, EOMES,
FBN2, FLNC, FLRT3, FST, GREM1, IER3, IGFBP3, IGFBP7, IL6ST, JAK1, LOX, LUM, MAFF, MYLK, NEK7, NNMT, NQO1, NRIP1, PAPPA, PDGFC, POSTN, PRNP, PTX3, RASGRF2, RBM24,
S100A10, SIPA1L2, SLC40A1, SLC7A5, SPP1, SULF1, TAGLN, TAGLN2, TFPI2, TGFBI, THBS1, TNC, TNFAIP6, VEGFC, VGLL3, WNT5A, ZMAT3

Study: PMID:16100004
Link: http://genesigdb.org/genesigdb/signaturedetail.jsp?signatureId=16100004-Table3
